GO term: oxaloacetate transmembrane transporter activity
Species: Gallus gallus
Database: Gene Ontology annotations
Description: Enables the transfer of oxaloacetate, the anion of oxobutanedioic acid, from one side of a membrane to the other.
Identifier: GO:0015131
Parent terms: is a C4-dicarboxylate transmembrane transporter activity
Aspect: molecular function
Evidence codes: IBA biological aspect of ancestor

Genes annotated directly (1):
- SLC25A10 (solute carrier family 25 member 10): enables, IBA
